Organism: Homo sapiens
Source: GenCC gene-disease validity submissions

Genes (1):
- TP53 (tumor protein p53): moderate (autosomal dominant, Ambry Genetics); supportive (autosomal dominant, Orphanet) PMID:30146126

Disease: bone marrow failure syndrome 5
Identifier: MONDO:0032573
